Pathway: BIOCARTA_SALMONELLA_PATHWAY
Species: Rattus norvegicus
Database: MSigDB C2, Enrichment Map gene sets
Note: members projected from human orthologs

Genes (3):
- Acta1 (actin, alpha 1, skeletal muscle)
- Rac1 (Rac family small GTPase 1)
- Wasf1 (WASP family member 1)
